Organism: Drosophila melanogaster
Source: Gene Ontology annotations
Aspect: molecular function
Evidence codes: IBA biological aspect of ancestor; IEA electronic annotation; ISS sequence or structural similarity

Genes annotated directly (1):
- Hgsnat: enables, IEA; ISS; IBA

GO term: heparan-alpha-glucosaminide N-acetyltransferase activity
Catalysis of the reaction: alpha-D-glucosaminyl-[heparan sulfate](n) + acetyl-CoA = N-acetyl-alpha-D-glucosaminyl-[heparan sulfate](n) + CoA + H+.
Identifier: GO:0015019
Parent terms: is a N-acetyltransferase activity
